DCAF17
Homo sapiens, miEAA, NPInter mature

microRNAs (21):
hsa-miR-523-3p, hsa-miR-301a-3p, hsa-miR-519a-3p, hsa-miR-4277, hsa-miR-526a-5p, hsa-miR-10b-3p, hsa-miR-518e-3p, hsa-miR-518d-3p, hsa-miR-19b-1-5p, hsa-miR-522-3p, hsa-miR-129-2-3p, hsa-miR-301b-3p, hsa-miR-18a-3p, hsa-miR-518f-3p, hsa-miR-18b-5p, hsa-miR-519c-3p, hsa-miR-3167, hsa-miR-520c-3p, hsa-miR-4735-5p, hsa-miR-876-5p, hsa-miR-519b-3p
